Gene set: protein kinase activity (GO:0004672)
Species: Danio rerio
Database: FishEnrichr library GO Molecular Function 2018
Set type: genes annotated to a Gene Ontology molecular function

Genes (397):
mertka, pimr117, ripk1l, ephb2b, ephb3a, pimr140, mark3a, yes1, irak3, cdc7, pimr80, map4k2, pimr70, igf1rb, kita, ror2, si:dkey-80c24, stk35, si:dkey-58i8, igf1ra, chek2, slka, plk4, pimr123, csnk1g1,
si:ch211-183d21, csnk1e, pimr75, si:dkey-93l1, sgk3, pimr152, pimr65, fgfr3, ccnd2b, LOC796099, stk32a, pimr54, pimr133, oxsr1a, flt1, si:ch211-171h4, strada, map3k9, pimr187, pimr191, pkn3, limk1a, pak4, si:ch211-202m22, pimr67,
nrbp1, cdk16, tssk6, ccnd2a, prkcdb, fam20ca, pimr63, lats2, aak1b, cdk20, pimr82, kdrl, taok2a, map3k1, pkz, pimr62, pkn1b, prkcda, srpk2, pimr151, stk25b, nuak1a, pimr120, chuk, pimr58,
fgfr4, mak, grk7a, pak1, pimr134, si:ch211-45c16, LOC795526, ikbke, pimr81, rps6ka5, epha4l, pimr113, pim1, camk1da, grk1b, pdpk1b, ccne2, stk38l, prkcq, pimr85, wnk1b, pimr92, pimr138, pimr156, taok3a,
prkchb, lmtk2, pimr165, stk35l, pim3, pask, camk1gb, si:ch211-255p10, si:dkey-81j8, peak1, met, ccnf, flt4, map4k3a, pimr201, map4k5, ddr1, pimr153, pimr159, pimr88, braf, pimr68, ephb2a, nuak1b, prkcha,
bub1bb, camk1ga, stk24b, pkmyt1, pimr110, si:ch211-22d5, pimr48, mark2b, camk4, si:dkey-58b18, pak2a, pimr93, tek, wnk2, pimr186, tie1, pimr166, pnck, map3k5, stk33, camkvl, pimr50, ttbk1b, nim1ka, vrk3,
stk38a, dclk2a, riok2, ccna1, pimr132, epha8, ccno, cab39l1, si:dkey-8e10, eif2ak3, map2k5, raf1b, LOC101883541, pimr188, ccni2, fam20cb, insra, pimr145, pimr46, pimr148, pimr79, si:ch211-220i18, pimr60, si:ch211-165a10, tnika,
raf1a, pimr175, baz1b, pkn2, srpk1a, fyna, prpf4bb, slkb, pimr66, map3k3, prkci, pimr55, si:ch211-57m13, prkcz, ccnd3, uhmk1, pimr106, lrrc1, chek1, camkvb, csnk1g2b, prkcbb, eif2ak1, pimr168, ikbkb,
epha2b, si:zfos-2326c3, rps6kb1b, ntrk2a, pimr197, pimr164, sgk1, pimr109, pimr141, sik2b, akt2l, grk7b, ttbk1a, pimr179, pimr51, irak1, nek12, aurkb, wnk4b, stk17b, pimr112, pimr115, brsk2a, LOC795735, alk,
pimr69, camkva, pimr150, pimr147, flt3, pimr119, pimr76, pimr146, lats1, map3k14a, vrk1, mink1, epha4b, csnk1da, pimr56, ccnb3, pimr129, csnk1a1, pimr209, mark2a, egfra, camk1db, kdr, bub1ba, insrb,
pimr167, pimr108, epha7, nrbp2b, pimr59, prpf4ba, mark4a, vrk2, pimr212, akt2, pimr154, csnk1g2a, ripk2, stk26, map3k4, pimr214, limk2, ccni, oxsr1b, stk17al, cab39, taok1a, nek4, taok2b, rps6kb1a,
map3k8, map2k7, si:ch211-1i11, melk, ccnd1, pimr142, pimr64, tnikb, stk25a, ryk, si:dkey-31m14, ccna2, prkaa1, stk38b, mastl, csnk1db, pkn1a, map3k2, erbb2, pimr135, prkceb, si:dkey-40m6, unm_sa1261, pimr128, ccnb2,
pimr105, pim2, ror1, pimr131, ulk2, si:dkey-248f6, pimr47, eif2ak2, ccne1, akt3b, map4k4, araf, ephb4b, musk, nuak2, map2k6, grk1a, srpk1b, riok3, pak2b, dapk3, kitb, tbk1, sik2a, stk24a,
pimr177, mast2, ltk, ulk1b, tp53rk, pimr139, cdk5, pimr127, map4k6, fgfr2, pimr83, stk17a, ccnjl, pimr78, sik1, aak1a, pimr124, stradb, pimr144, ntrk3a, pimr169, ntrk3b, epha3, rps6ka4, pimr158,
pdpk1a, si:ch211-132b12, limk1b, epha2a, akt3a, bmp2k, ccng1, ccnb1, pimr130, epha6, ros1, spega, ccnj, sik3, map4k3b, brsk2b, si:dkey-166c18, prkcaa, LOC100329589, epha4a, pimr118, pimr136, map3k20a, ret, prkcea,
cab39l, si:ch211-160d20, ntrk2b, ephb4a, pimr53, pkn2b, prkcba, prkcg, dapk1, srpk3, mark3b, map2k1, ek1, wnk1a, ccng2, nrbp2a, taok1b, cdkl1, pimr196, grk3, pimr95, LOC101882006
